# Microphthalmia-motor delay-language delay-brain anomalies-diaphragmatic hernia syndrome

Organism: Homo sapiens
Source: Orphanet rare diseases and associated genes

Associated genes (1):
- RARB (retinoic acid receptor beta): disease-causing germline mutation(s), PMID:37092537

Identifier: ORPHA:689829
Parent terms: is a Syndromic visceral malformation of the liver, biliary tract, pancreas or spleen; is a Syndromic microphthalmia-anophthalmia-coloboma; is a Multiple congenital anomalies/dysmorphic syndrome-intellectual disability; is a Genetic multiple congenital anomalies/dysmorphic syndrome-intellectual disability
